Cell type: airway deuterosomal cell, lung
Species: Homo sapiens
Database: Human Reference Atlas ASCT+B tables
Located in: lobar bronchial epithelium; segmental bronchial epithelium; subsegmental bronchial epithelium
Organ: lung

Gene markers (10):
- CDC20B (cell division cycle 20B)
- CDH1 (cadherin 1)
- DEUP1 (deuterosome assembly protein 1)
- ELF3 (E74 like ETS transcription factor 3)
- EPCAM (epithelial cell adhesion molecule)
- FOXJ1 (forkhead box J1)
- FOXN4 (forkhead box N4)
- FXYD3 (FXYD domain containing ion transport regulator 3)
- TSPAN1 (tetraspanin 1)
- TYMS (thymidylate synthetase)

Protein markers (1):
- FOXJ1 (forkhead box J1)
